Organism: Homo sapiens
Source: Enrichr library Rummagene kinases
Set type: gene sets mined from supplementary tables of open-access papers
Resource: https://rummagene.com/

Genes (1614):
GIT1, PLXNA3, RHBDF2, SNX17, PIM1, PRPF39, PITPNM1, GZF1, ULK1, AKNA, PIP4K2A, DECR2, ACTN4, ADSL, SPRED3, DNAH2, DENND3, TRIML2, STARD13, MYG1, CAD, SLC46A3, IFT140, SNRNP200, PARP8,
GOPC, CAPN2, CCDC43, NOC2L, ARHGEF2, TADA1, USP24, NRG1, MAEL, POLH, SREBF2, HTT, ANKHD1, APOL1, BABAM1, DALRD3, ANAPC2, OSBPL3, DDX56, KATNBL1, INTS7, TECPR2, DCTN1, VPS45, LGALS8,
SLC67A1, XPO4, IMPDH2, PAQR3, MCM10, HNRNPA1L3, KDM4B, EIF2AK2, STAT5B, ZNF250, CSNK2A3, PDGFC, BORA, CCP110, UBXN1, KLF4, INTS15, DTWD1, LRP8, SYMPK, ATP5MC1, PEX10, PRSS3P2, SHMT2, POLM,
ST6GALNAC4, DCAKD, APOBEC3F, PLK4, RPL37AP8, ASIC1, NUDC, COG2, GPSM1, COPG1, EIF2B1, QRICH1, ANAPC4, MAPK8, ABCB6, ADCY7, ZNF511, FNBP1L, ARHGAP1, SGSM2, SPATA2, MAPKBP1, CCDC9, BPTF, METTL23,
DPY19L3, RFX1, CRBN, PKD1, INF2, IWS1, GRAMD4, DIP2A, METAP1D, FLII, NACC1, CAPZA1, GRIPAP1, SART3, DNAJA3, AMOTL1, UBE3B, JMY, SLC38A2, ZNF354C, CNKSR1, PNPO, FAHD2B, SPSB3, PABPC1L,
DVL1P1, USP7, PCYT2, ANKS1A, MOSPD2, TARS2, NAA35, NECAP2, VPS72, HLTF, ZNF12, BCL6, CLIC3, SAMD4B, LIG3, TRMT13, PNPLA6, TFPT, PHRF1, USP10, MIB2, SEPTIN11, PNKD, KATNB1, DNAAF9,
RUFY2, DNM1L, AP5Z1, TMEM129, DOCK9, PCED1A, SLC37A1, VPS28, NTNG2, PSMG4, HID1, HUWE1, HFE, PRKAB1, MYH9, ATP11A, VWDE, DDX41, MTA1, CIB1, TRIM37, ATAD2B, ATP2B1, THOC6, DYNLT2B,
HDAC10, CCDC9B, AKT3, DNHD1, TECPR1, ZNF516, LRRC1, MCM7, POLR1A, EHBP1L1, WDR83OS, MED31, TRIP13, DNAH5, AKAP9, PXDN, EME1, CPNE2, NFS1, ELOA, AHCYL1, EPC1, RPP25L, AGRN, DGCR8,
VIPR1, DNAJC14, IL31RA, OBSL1, RRP1, VIPAS39, AMN1, DNAJC2, PHLPP2, APEX2, BAIAP3, AGO4, CEP95, HPS4, WNK4, SPOUT1, MAPK1, CHKB, CCDC85C, VPS16, EGFR, PLXNB2, TICRR, SLC2A8, CRY1,
KANK2, DVL3, LPCAT4, ACBD4, IGDCC4, FMNL1, ADAM17, PIDD1, WDR19, APOBEC3B, PRPF31, SPC24, POLE, SMARCA4, HARS1, TANC1, ISOC1, HAUS5, PTPRH, CDC16, STX12, USP20, LARP1, SLC37A2, DHX38,
HEATR6, G2E3, PLCD1, ZKSCAN1, DLGAP4, CHD8, PTPRJ, HACL2, HEXD, TYW5, ARMC9, AP1M1, ADCK2, NEK6, PRICKLE3, ORC2, PRR7, PHACTR4, FOXM1, SPTAN1, SLC39A13, MPND, HPS1, AKAP8L, PIKFYVE,
SHKBP1, KDM4A, LRCH4, MAPK11, SMPDL3A, PLPPR2, PHF20L1, NADSYN1, INTS3, CPSF4, ROBO4, TOP3B, PLCD3, SDAD1, SF3B3, CSRNP1, KCTD2, SLC7A6, DYRK1A, SACM1L, ZNF202, SH3GL1, COMMD4, LFNG, RBSN,
ZSWIM8, DAZAP1, PIK3C2A, CAB39L, PTPRF, NOL6, HNRNPA3, ITGA3, NDUFAF3, NCOR1, ZCCHC8, POLR2M, CAPN7, RFC1, ZNF598, RBL1, MALSU1, FHDC1, PLEKHA6, EPS8L2, PARP12, SETD1B, TRAM2, FBXL12, PLD2,
TMX1, PIGQ, USE1, FANCL, SMARCD3, PPP1R16A, GK5, ETFDH, CFAP251, BCL10, TARS1, AKR7L, FSTL3, SYNGR1, MINDY3, MTHFR, ATP6V0A1, MMP19, GPATCH1, SLC27A4, YLPM1, ARL6IP4, KIFC2, BTBD19, CDC42SE1,
MGAT4B, MLST8, SLC35E2A, SLC45A4, DGKQ, TACC1, DDX20, SYNJ2, TBC1D31, GNL3L, QPCTL, ETAA1, UVSSA, WDR37, PRDX6, CARM1, ZFYVE19, CCND1, RARA, ABHD3, COL6A3, DCPH1, CDAN1, QRICH2, SLC39A10,
CSNK1A1, TEPSIN, DCLRE1C, SLC20A1, TOMM40L, NUAK2, SMC3, CD55, PRSS2, MTRR, BIN1, GBF1, BBS1, CPNE1, EIF4A1, FOXK1, RUSC2, NPRL2, TMEM165, CABLES2, ARFGAP3, FOXJ3, BET1L, LRP11, SRCAP,
USP21, VPS9D1, FAXDC2, DNTTIP1, CD44, WAPL, METTL3, CTSF, GSS, SETD1A, TCP11L2, ATP7A, ECPAS, PREPL, FAM171A2, SLC49A3, ZMIZ2, ESYT2, DENND2D, ABLIM1, RBM26, CPLANE1, MFSD12, TRIM33, DHX30,
PRR12, APEH, CDYL, ERBB2, EIF4ENIF1, INPPL1, POLR3GL, ANXA4, PPP6R1, LRWD1, FBXL3, SPPL2B, RPL31, ATAD3C, ANKRD13B, KLHDC3, PDSS1, BTAF1, ZNF496, NDST2, PCNX3, CNTROB, CCDC17, PLA2G4B, HARS2,
PHLDB1, TMC6, ING4, NADK, RAPGEF2, PPP1R13L, ALDH2, ATM, UTP25, PIP5K1C, CPSF1, SRRM1, ARSA, CCNC, TUBB4B, UBAP2, SERAC1, SLC8B1, ST3GAL6, STIP1, ANKFY1, NELFB, IDH3G, LPCAT1, STARD3NL,
SLC43A1, CIITA, RMP64, DUSP6, TFB2M, SIRT5, ZSWIM6, CLDN7, SLC1A5, ADAM15, ZDHHC16, GTF3C1, KAT5, TNIP1, EHF, ZXDC, KLHL36, PWWP3A, EIF3J, XRN1, MOV10, TRMT61A, IFT122, PRSS23, PER3,
ABCC3, PDIA4, NACC2, HSDL1, PRCC, WDR90, MOCOS, NSUN4, RHPN1, NUP85, ING3, ACSL5, ATMIN, OSBPL10, ARHGEF1, TNFAIP2, ARIH1, PLD3, NOP9, ACSF2, KIF13B, NAXE, ATP8B2, GALK1, SLC26A11,
SLC39A6, RABGGTA, CPEB4, BOD1L2, CAMTA2, WDR59, SLC4A2, GPR137B, DGKA, SHQ1, PLEKHG3, GPS2, BRCA1, MINDY1, ARRDC2, U2SURP, PKN3, DDX3X, ITGB4, RHEBL1, RPAP1, CHST10, REV1, AGAP3, ITPA,
TACC2, DAGLA, NEDD4, AFMID, INPP4A, SOX13, FOXP4, IFFO2, PI16, PRX, IDH3B, DNAAF5, SNAPC4, MPRIP, CBLL1, FLOT2, SQLE, CHMP4C, BRMS1L, NCBP1, DOLPP1, WDR83, CPNE8, UBR2, CAPRIN2,
PHF2, SGK1, CHTF18, NUP43, HNRNPA2B1, TRIP12, MRPS25, PPARD, ADGRF5, MLX, AP1G2, ANKRD52, PRKD2, PRPF8, FARP1, MBTPS1, DNAH14, DOCK5, TRABD, GSTCD, BLTP2, CDC42BPA, HSF1, AARS2, MAP3K6,
XRRA1, SSBP4, STRIP2, ARL14EP, IVD, SANBR, MAPKAP1, PTPN3, COL27A1, LONRF1, ENO2, HSD17B11, CHD7, YME1L1, RNF103-CHMP3, SPAG4, MYO5C, LLGL2, BRD9, TBC1D22B, ABCF3, ZC4H2, TRPM7, ANK3, CD274,
CASD1, DUSP12, CNTNAP1, GAS2L1, LAMA3, EPHB2, SMC4, SLC5A6, STK36, GSE1, SBNO2, GARNL3, ICOSLG, PPCS, SH3TC1, CEP89, HAUS6, NPHP4, FBXL2, SMARCAD1, TM9SF4, TASOR, TEX10, HIPK1, RIPOR1,
POU6F1, SOS1, NUBP2, TRAF5, RBM33, RPS6KA5, SNX13, ITGA10, TRRAP, ZBTB17, VGLL4, PHAF1, CIT, ALS2, PLEC, SLC6A6, ZWINT, MAPK13, ADA, TXLNA, CDCA7, APOBEC3G, USF1, ZFYVE28, XAB2,
ATR, AP2A2, ZNF608, PIK3CD, INPP5A, DROSHA, SBF1, PLD1, DENND11, TSPAN15, FAHD2A, SLC12A7, FN1, HDAC1, PTK2B, ARHGEF11, MCM3AP, ERAP1, SERPIND1, MAN1B1, RIC1, EFNA1, METTL17, PLEKHA2, RMND5B,
TCEAL9, MCM5, TRAF6, TMEM94, SRF, PFKFB2, LRSAM1, DKC1, INTS1, ITGA5, PMPCA, ACOX1, RARS2, METTL4, TAF1, INTS9, GNG5B, TXNDC11, TAF1L, FRYL, MAP3K7, KRT33A, JAG1, ETV1, GRINA,
MEF2D, NF1, FAH, PXDC1, CBL, USP36, ZNF670, FXR1, NELFA, DCBLD1, FANCG, TYK2, TASOR2, STRIP1, U2AF1, TP53INP2, TNS3, TCTN1, DPY19L1, WTIP, MUS81, RNF207, METTL27, AP4M1, SPIRE1,
FBXO33, CLSTN1, SCAMP2, TMEM214, LLGL1, PITHD1, ATG2A, DOCK6, NAGS, TMEM120B, RBL2, SMC6, ANKZF1, VPS51, NT5C, HGS, CEP350, DDX31, KDSR, PDRG1, STAT2, CCNG2, MYPOP, PPAN, SPAG7,
MAP2K4, POLR3E, PLK3, RHOBTB1, MYCBP2, CMIP, PPP4R3A, GEM, PCMTD2, SIPA1L3, KPTN, DSC2, POC5, ZNF623, GALE, IQGAP3, RPL10A, AGTRAP, MAD1L1, CD40, USF2, NEK1, MFSD2A, TRIM25, AFDN,
LENG8, RECQL4, CRAT, MAPK8IP1, RP9, STARD10, FIBCD1, AKR7A3, HPS3, CTU2, CELSR3, MSH3, EIF3M, NRBP2, UNC13D, TRERF1, CLUH, PTOV1, DPAGT1, NENF, BCS1L, PKD2, IKBKB, LOXL4, PTPRU,
JMJD8, FMNL2, RIC8A, WDR6, DNMT3B, PIEZO1, SUCO, CARD11, PFDN4, FLNA, HNRNPA1L2, NDUFS2, CHD1L, ZNF136, PDCD5, CLDND1, CLDN1, PTPN18, UTP11, MAMDC4, GPS1, ATP5MC3, NOC4L, KIF7, ARRDC1,
ADH5, SH2B1, PRSS53, NCAPG2, CUL7, FUBP3, KCNN4, NSUN7, RBM10, LARP7, TMCC2, TRIM2, FST, SLAMF7, SMYD2, RABGGTB, SNAP47, TINAGL1, CXXC1, TNFRSF10B, DENND4B, NEK4, TPST2, SYVN1, PPP1R35,
ADAMTSL1, UBA1, TTC9C, FBXO5, IL12A, MLXIP, CNPPD1, KIF9, HINT2, POLQ, PRDM15, DMXL1, EBF4, USP19, SYNE2, MYRF, RCC2, NCAPD3, DYSF, EFTUD2, NUP93, PADI1, DHX35, KAT2A, TBL3,
ATP10A, TGFA, PEX1, UBA7, XPC, NISCH, CEP250, CERCAM, CAMK2G, RALGDS, SPAG5, MMAB, LPIN3, L1CAM, LONP2, MARK3, SPDEF, GCN1, PCYOX1L, C2CD2, B3GLCT, GRK4, GSTM4, TUBGCP6, HEATR1,
ARAP3, CPAP, FAM193B, HCFC1, BIRC6, URB2, MACROD1, OAS2, NOSTRIN, KDM5B, SETD6, CHFR, RPUSD1, BCL9L, HSP90AB3P, MXRA8, TTC7A, PNKP, CHAF1A, MDGA1, STXBP1, PHLDB3, NPR2, GRK2, SPACDR,
FCHO1, WRNIP1, PTPN1, ESYT1, ACAP3, DDX12P, HECTD4, IGF2BP3, GTPBP4, ZMYM5, DDX55, SEMA4C, RALY, RBBP4, LIPG, FKBP8, KDM5C, TTLL12, NLRP7, APOBEC3H, TUBGCP2, NECAB3, EIF3G, CSTF2, ABCA1,
ARAP1, ARV1, PRRC2C, JMJD7-PLA2G4B, PLEKHM2, MTA2, CRYBG3, ZNF687, AHI1, CSNK2A1, SPEF2, MPHOSPH6, THOC5, NAT10, ATAD3A, PLXNA1, MILR1, TNPO3, RNASEH2C, GRSF1, PCGF1, WDR5, SRP9, PHKA2, BCL3,
ATP2A2, PAN2, MXD3, EARS2, RNF168, NDOR1, TMEM181, DDX11L8, ABCB10, AMPD2, NFKBIE, ZNF431, ASAP2, IPO4, NR2C2, MARF1, ELL2, TRPC4AP, PAXX, ALG9, FAM50A, TMCO6, DGAT1, TELO2, INPP5E,
MYH3, SMG1, CASP3, BOD1, AKIRIN1, SLC36A1, ABCA2, BBS2, NCDN, AGO1, IL1B, RNF187, GTPBP10, NOP53, HSPG2, VPS13B, UPF1, NFRKB, SYTL1, PCIF1, BRD1, RBM5, TOX2, KAZN, IQSEC1,
DARS2, WDR70, POU2F1, ACVR1B, PPP1R37, PLB1, ZBED3, TCTA, ITIH4, FANCA, SEC24C, STAM, SIDT2, TUBE1, FHIP2A, MYBBP1A, ANKRD13D, TNS2, GUF1, ASB2, CHTOP, CHMP3, ODF2, EED, ZGLP1,
FOXK2, GGCX, TANGO2, MED12, PITRM1, KNL1, AUP1, CATSPER2, UROD, IL18BP, APOL2, MTG2, RBM41, WHAMM, TCHP, CEP70, RPH3AL, PITPNM2, OPHN1, RBM19, ALDH3B1, RAB34, TENT4A, TOM1L2, RNF220,
ROGDI, NBEAL2, RNF213, EIF2B5, SCRIB, CLMN, CARD10, PLXNB3, XPNPEP1, GRK5, FANCD2, SEC16A, FANCI, ARFGAP1, IGFBP1, ZMYM3, EPS8, SFXN1, CBLL2, TEDC2, NGDN, GGA1, FAM131A, STAT6, STK11,
TULP3, ZFPM1, RPL30, BAP1, LRP5, SLC37A4, NUP188, TM9SF2, POMT1, ADAM8, POLRMT, ADCK5, TCIRG1, THAP3, CDC23, TBC1D8, NFKB1, TMEM14A, EIF2D, NIN, CDIPT, SURF2, SSRP1, SEMA4D, ABCA3,
XKR8, MELTF, GPAT2, SELENOI, DMBT1, EXOC7, HIP1R, SYTL4, EFL1, EDC4, ARHGEF17, RMC1, PANK4, AKR7A2, TBC1D17, SIK3, DTX3, BAX, LTK, TAF4, RINT1, SLC25A40, POGK, STARD9, TMEM63B,
RRM2, LEPR, TAF6, ANKRD29, PPP2R3C, NEIL2, LARP4B, EVPL, ZFC3H1, RNF216, PYCR1, NFKBIZ, ADAP1, TMEM131, PTPN13, ECHS1, LRRC57, LAMB2, PPFIBP1, KCNAB2, KIF2C, ATP23, PEX14, STAMBP, CALCOCO1,
PDLIM4, CC2D1A, NLRC5, LPIN2, WASHC4, AMMECR1L, CDK11B, RNF215, FAM114A1, MICAL1, EVI5L, PSME2, PRDM10, CEP131, TCAP, CD9, PCNT, PLXND1, CLCN2, POLG, DZIP3, RER1, ABTB2, BAZ1B, PIK3IP1,
ANKRD1, POGLUT2, FBXO4, KLF2, TAF1C, MMD, SORCS2, LYSMD1, NIF3L1, SLC29A1, FIBP, DHX34, SLC12A4, EIF3B, TKFC, CRAMP1, PSMD5, PRSS3, PLEKHN1, SLC29A2, TRMU, YEATS2, NHSL3, KIRREL1, DNAJB12,
RHOT2, CFAP45, PDCD11, PAOX, LTN1, STK26, PLK1, BLZF1, TMEM41B, UBE2O, PFAS, SCRN2, NPDC1, XRCC3, UNC119B, PLCB3, YTHDC2, IQSEC2, L3MBTL1, TEP1, NAA25, DGCR2, BRPF1, PRSS1, TGFBI,
NCOR2, ANKH, FASN, DNMT1, IMPDH1, HNRNPA1, ITPR3, PPRC1, PPP1R13B, HSF4, WDR62, TRMT6, ANKHD1-EIF4EBP3, IRAK1, CUEDC1, CPNE7, RASGRF1, SEPTIN4, FLVCR1, MYO1C, PDE4DIP, CSTF3, SLC43A3, HERC2, KIF21A,
ATP6V0B, DGKD, COL18A1, ATOSB, AGO3, GSAP, MAPK8IP3, MICOS13, CMTR1, KNTC1, IPO9, MYBL2, HAGHL, SLC17A9, FBXO42, RIOK3, ABCB8, TRNAU1AP, GFUS, SRPRA, STAU1, DMAP1, CDK11A, VPS33B, NOL9,
ILK, PARP3, GALNT3, GAK, CARS1, ODAD1, ZFX, MLPH, MNMIP1, SHOC1, ACADVL, ANGEL2, CCDC77, ACP6, TSC2, ACBD5, RNF31, UFL1, NCOA5, ME3, PODXL, RREB1, ANKMY2, ZNF124, SELENOO,
SLC30A5, PPAN-P2RY11, MTMR4, EEIG1, ENTPD4, HSP90AB1, KRT7, UTP20, PLEKHS1, EML6, PIF1, ATXN7, MAP3K10, TAPT1, WARS2, XRCC1, LINS1, NADK2, PCSK4, POR, TPCN2, CDK9, TNPO2, TNRC6A, WDR91,
ABLIM3, KRIT1, ITGA6, CSK, CACNB1, ZNF414, MED16, PTPN23, ITSN1, PHF21A, SEPTIN9, RNF167, PTDSS2, TYRO3, ZDHHC4, MUTYH, NUF2, SETDB1, FHIP2B, RASA3, ZNF653, ALG13, RASSF4, GMIP, ACAD8,
YDJC, DYNC1H1, LRP1, RAPGEF3, CDC123, KMT5C, NRDC, MARS1, ATAD3B, EIF4E, DCTN5, ACSS2, CCNF, ALDH4A1, NR1D1, PRKCG, BCAR1, NAPSA, CLSTN3, FAM241B, APBB1, ALS2CL, SLC46A1, BMERB1, SIX4,
TMTC3, MINK1, DDX11, USP45, ATG2B, TONSL, TPCN1, HNRNPM, DPM2, DYNC2I1, OGT, KDM5A, PROM2, ENO3, ARHGAP39, IFT172, RRAGB, MTMR14, TBCD, STK38, TMEM38A, ADAMTS12, ZFYVE27, STUB1, PPWD1,
SCRN1, MEGF8, RPL37A, LAMA5, APOBEC3D, KIAA1671, AK2, LGALSL, ESS2, SECISBP2, WDTC1, PLEKHG4, TTLL4, MKS1, APAF1, DCAF11, TLN1, ST6GALNAC2, ABHD12, ACTR1B, CEMIP2, PPP6R2, TNFRSF10C, SIRT6, DHX9,
KHDC4, ABCA7, SH2D4A, TUT4, NSMF, USP42, CLCN6, POGLUT1, ACTR5, NCSTN, SZT2, ABTB1, CEP170B, MEST, NLRP1, SLC6A9, RFWD3, CC2D1B, LTBP2, IFRD2, ANKS6, CCAR2, GRK6, RANGRF, EIF2B2,
RABGAP1, DUS1L, SAMD4A, UBR3, PER1, UPF3B, TMCO4, CDPF1, ADAMTS16, RPTOR, ZNF692, DVL1, GYS1, SYNE1, SMC1A, MYO1E, NLRP2, GTPBP2, IAH1, BACE1, MAN2B1, HMGN2, NAV2, IGF2BP2, GLYR1,
EMD, RAPGEFL1, ADIPOR2, PRKCD, TNFRSF1A, SIRT7, ARFGEF2, PTK6, DLG5, ACAA1, BRD3, TOP2A, SCAF1, PROSER3, EPN2, MYOF, APPBP2, RABL6, COL7A1, NINL, MEGF6, DCAF1, TNFRSF10A, SMIM29, STARD8,
WDR18, CUL9, RCE1, ZDHHC8, PUM1, B9D2, RALGAPB, HERC4, ANXA3, FTL, ARHGEF28, ST7, MAN2C1, GARS1, WDR24, GLMN, MED13L, FGD6, PPP4R1, SLC25A27, CPNE5, PPCDC, POMT2, RAD51D, ELAC2,
ZDHHC17, DRAM2, QTRT1, CAMSAP2, BDP1, NSD2, MAU2, PPIL2, FCHSD2, ERCC2, EP400, CHCHD1, CLK2, PPP1R8, OPLAH, ZNF217, TEDC1, RNF123, PLRG1, WDR11, TNFRSF10D, POU2F2, SAP130, GOT1, VLDLR,
ELMO2, RMDN3, GNG5, SLC25A39, DCUN1D2, MAP4K2, CTTN, MCRIP2, AAGAB, SLC35E2B, TNIP2, DENND5A, PYGB, RPS6KA1

Gene set: PMC6380277-supp 069773.118 Supplemental Table 3.xlsx-All IR-ensembl Id INSR
Study: PMC6380277
